VDAC1
Homo sapiens, miEAA, miRTarBase mature

microRNAs (18):
hsa-miR-320c, hsa-miR-20a-5p, hsa-miR-7-5p, hsa-miR-877-5p, hsa-miR-197-3p, hsa-miR-10a-5p, hsa-miR-615-3p, hsa-miR-106a-5p, hsa-miR-744-5p, hsa-miR-17-5p, hsa-miR-106b-5p, hsa-miR-29a-3p, hsa-miR-93-5p, hsa-miR-20b-5p, hsa-miR-320a-3p, hsa-miR-519d-3p, hsa-miR-1301-3p, hsa-miR-125b-5p
